Organism: Mus musculus
Source: MSigDB 2026.2.Mm, Mammalian Phenotype Ontology

Members (35):
Mefv, Il1rn, Il17rc, Nrip1, Tbx21, Tnfaip8, Il22, Mir125a, Vsir, Thbs1, Vtcn1, Timd4, Tnfsf13, Gpr15, Tsc22d3, Zap70, Tnfaip8l2, Nlrp3, Flg, Ifng, Nckap1l, Clec4d, Il10rb, Gt(ROSA)26Sor, Bhlhe41,
Clec4n, Havcr1, Nfil3, Pip4k2c, Rnf128, Il17ra, Ctla4, Slc33a1, Plcd1, Dusp22

Gene set: MP_INCREASED_INTERLEUKIN_17_SECRETION
increase in the production or release of a proinflammatory cytokine produced primarily by T-cells or their precursors
Exact source: MP:0008681
